PD233748
Homo sapiens, Probes & Drugs

Targets (4):
- FTL (ferritin light chain): biochemical pActivity 5.1
- MAPT (microtubule associated protein tau): biochemical pActivity 5.28
- SMN1 (survival of motor neuron 1, telomeric): biochemical pActivity 4.75
- TP53 (tumor protein p53): biochemical pActivity 4.8
